him-17 (High Incidence of Males (increased X chromosome loss))
Caenorhabditis elegans, TransmiR v3, ChIP-seq

Level 1: binding at a predicted promoter (40):
- cel-mir-1
- cel-mir-124
- cel-mir-1820
- cel-mir-1823
- cel-mir-1828
- cel-mir-1830
- cel-mir-1832a
- cel-mir-1833
- cel-mir-2
- cel-mir-2207
- cel-mir-2216
- cel-mir-2217a
- cel-mir-2217b-1
- cel-mir-2217b-2
- cel-mir-2217b-3
- cel-mir-2217b-4
- cel-mir-2218b
- cel-mir-239a
- cel-mir-243
- cel-mir-246
- cel-mir-249
- cel-mir-252
- cel-mir-253
- cel-mir-255
- cel-mir-356a
- cel-mir-4920
- cel-mir-4927
- cel-mir-50
- cel-mir-5549
- cel-mir-5594
- cel-mir-57
- cel-mir-60
- cel-mir-71
- cel-mir-8188
- cel-mir-8192
- cel-mir-8194
- cel-mir-8197
- cel-mir-8200
- cel-mir-8205
- cel-mir-8206

Level 2: binding at a promoter supported by high-throughput data (9):
- cel-mir-35
- cel-mir-36
- cel-mir-37
- cel-mir-38
- cel-mir-39
- cel-mir-40
- cel-mir-41
- cel-mir-4934
- cel-mir-8204
